Organism: Homo sapiens
Source: ChEA3 tissue library, lymphatic
Content: genes co-expressed with the factor in samples of this tissue

Co-expressed genes (300):
SCAF11, CENPC, PHIP, ANKRD12, MORC3, BCLAF1, ZNF836, ZNF253, PGBD2, ZKSCAN8, THUMPD1, TCEANC2, ATRX, NCOA3, ZNF776, SP4, GVINP1, SPG11, ZNF480, ATF7IP, ZNF615, DDX6, ESCO1, METTL14, STAG1,
ZNF585A, SHPRH, ZNF737, ZNF573, KRABD5, LDHAL6CP, ZNF880, ZNF619, VPS13B, ACTR3C, KDM4C, ETAA1, ZNF37BP, DDHD1, GIN1, ZNF678, ZNF493, VCPIP1, ZNF100, CNTRL, RABGAP1L, GPALPP1, DCLRE1C, ZNF621, CMTR2,
ZSCAN30, ZSCAN12, ZNF660, ZNF66, FAM13B, PDS5B, PPIP5K2, ZNF7, FRS2, TUT4, ZNF234, ATP2B1, ARID4B, THOC2, ARL17B, ARL14EP, ZNF441, ZNF248, TRPM7, CARF, ZNF644, ZNF566, PHC3, BPTF, ZNF33B,
AC092881.1, ZKSCAN3, CCR6, KLHL28, BLTP1, NPIPB9, MIS18BP1, ZNF184, ZNF726, N4BP2L2, MSH3, PPHLN1, LNPEP, KRR1, TPP2, CHD6, ZNF233, ZNF510, RBM41, KICS2, ZNF507, ZNF141, RESF1, NCOA2, C1GALT1,
MED1, SON, PPP1R12A, ZNF226, TRANK1, KCNV1, MBNL1, ZKSCAN4, KCTD7, ZNF708, METTL25, TRAPPC11, ZNF671, EMSY, C11orf65, ZNF551, KDM5A, S100PBP, LRRC37A2, TRDMT1, ZNF674, RAD51B, ARID4A, ZNF224, FBXO38,
TTC34, GS1-124K5.2, OMA1, LINC02898, PRORP, MFSD8, TRIM34, EXOC8, SP100, RP11-767N6.2, TLR1, GPATCH8, ZNF207, RNF34, COL4A4, CDC40, SLTM, PNISR, RP11-567O18.1, DZIP3, ZNF75D, TYW5, HSPBAP1, SETDB2, CCDC90B,
AKAP9, CRLF3, NLRC3, ZSCAN9, BRD10, ZNF217, ZNF548, DCAF17, R3HCC1L, UTP23, RFX3, RP11-705C15.2, SECISBP2L, RICTOR, PTER, SAMD9, ZNF670-ZNF695, ZNF585B, USP34, TRIM22, MAP3K1, ZNF268, ST7L, NRDE2, INO80D,
ZNF790, WDR33, ZNF568, HELZ, ZNF626, ZCCHC4, ZNF138, GPR18, IREB2, NEMF, ABHD18, SOS1, SENP1, ZNF350, NKTR, MON2, ZNF260, ZNF236, AC008072.1, ZNF827, SMC5, ANKRD44, ZNF780A, SS18, RABL2A,
TDP1, NDUFAF7, ZNF91, CCDC91, ZNF527, ZNF12, CHD9, CTD-2245F17.3, MED28, XIAP, CBLL1, CHD2, CYB5R5, EPPIN, RAB3IP, SF3B1, REV3L, TRIM38, HDAC9, KRIT1, CHIC1, FOXJ3, DMXL1, WDR48, ZFP62,
POLR2B, HTN3, GIT2, ZNF227, MTMR4, NSUN4, MED23, CEP135, ZNF257, EPC2, KLF12, TBCK, TRMT10B, DNAJC16, ZNF181, LRRC37A9P, TMEM116, AC069063.2, MRE11, ZNF782, TRAF5, AC141586.5, LINS1, APPL1, XRN1,
C5orf63, NCOR1, PATE4, TRMT13, DOCK8, ZSCAN25, SETD4, ZNF701, VPS13C, DMTF1, SP110, NHLRC3, TECRL, ALMS1, DPP8, MARCHF7, RBL2, TMEM182, PLCL2, SLF2, BOD1L1, TPM3P9, ZNF594, SCAPER, ICE2,
EMB, GNPDA2, RABL3, PIBF1, ZNF285, SLU7, LDHAL6A, ABI1, ZNF84, CRYBB2P1, NEK1, USPL1, ITSN2, TRAF3IP3, UBR2, SP3, TASL, PIK3C3, JMJD1C, QTMAN, CEP43, SMAD2, ATF7IP2, RP11-102M11.1, DOCK11

Transcription factor: ZNF33A (zinc finger protein 33A)
